# synaptic vesicle transport (GO:0048489)

Organism: Caenorhabditis elegans
Source: WormEnrichr library GO Biological Process 2018
Set type: genes annotated to a Gene Ontology biological process

Genes (16):
cdk-5, cdka-1, dhc-1, klc-2, lis-1, lnp-1, lrk-1, nud-1, nud-2, sad-1, sng-1, syd-2, unc-116, unc-16, unc-26, unc-4
